# hydrolase activity, hydrolyzing O-glycosyl compounds (GO:0004553)

Organism: Danio rerio
Source: FishEnrichr library GO Molecular Function 2018
Set type: genes annotated to a Gene Ontology molecular function

Genes (14):
chia.4, chid1, ctbs, galca, galcb, gba1, gba3, gusb, idua, lct, ovgp1, parga, pargl, si:ch211-226m16
